# metanephric renal vesicle morphogenesis

Organism: Canis lupus familiaris
Source: Gene Ontology annotations
Aspect: biological process
Evidence codes: IEA electronic annotation

The process in which the anatomical structures of the metanephric renal vesicle are generated and organized. The renal vesicle is the primordial structure of the metanephric nephron epithelium, and is formed by the condensation of mesenchymal cells.

Genes annotated directly (1):
- LHX1 (LIM homeobox 1): involved in, IEA

Further genes annotated to more specific terms (6):
- GDNF (glial cell derived neurotrophic factor)
- GREM1 (gremlin 1, DAN family BMP antagonist)
- KIF26B (kinesin family member 26B)
- SALL1 (spalt like transcription factor 1)
- SIX2 (SIX homeobox 2)
- SMO (smoothened, frizzled class receptor)

Identifier: GO:0072283
Parent terms: is a renal vesicle morphogenesis; part of metanephric nephron morphogenesis
Child terms with annotated genes: mesenchymal to epithelial transition involved in metanephros morphogenesis (5); metanephric renal vesicle formation (2)
